Disease: neurofibromatosis 1
Species: Homo sapiens
Database: Alliance of Genome Resources disease annotations
Description: A neurofibromatosis characterized by multiple cafe-au-lait macules, skin fold freckling, neurofibromas, optic gliomas, Lisch nodules or choroidal abnormalities in the eye, or a specific bone abnormality that has material basis in the NF1 gene on chromosome 17q11.2. Bone abnormalities include a distinctive osseous lesion such as sphenoid dysplasia, anterolateral bowing of the tibia, or pseudarthrosis of a long bone.
Identifier: DOID:0111253
Synonyms: molluscum fibrosum; neurofibromatoses type I; neurofibromatosis I; neurofibromatosis type 1; neurofibromatosis type I; NF1
Parent terms: is a neurofibromatosis
Child terms with annotated genes: spinal neurofibromatosis (1)
Evidence codes: IAGP association of genotype and phenotype; IEA electronic annotation; IEP expression pattern

Associated genes (3):
- BGLAP (bone gamma-carboxyglutamate protein): marker, IEP PMID:22120694
- NF1 (neurofibromin 1): implicated, IAGP PMID:2134734; IAGP PMID:32575496; IAGP | implicated via orthology, IEA based on IRA1 (Sce), IRA2 (Sce), Nf1 (Dme), Nf1 (Mmu)
- VEGFA (vascular endothelial growth factor A): marker, IEP PMID:12930297
